Organism: Candidozyma auris
Source: Gene Ontology annotations
Aspect: cellular component
Evidence codes: IEA electronic annotation

Genes annotated directly: part of, IEA (9):
B9J08_003859, CJI97_000317, CJI97_000812, CJI97_003106, CJI97_003901, CJI97_003932, CJI97_004035, CJI97_004839, CJI97_005053

Further genes annotated to more specific terms (4):
B9J08_000092, B9J08_003034, B9J08_004970, CJI97_000097

GO term: microtubule associated complex
Any multimeric complex connected to a microtubule.
Identifier: GO:0005875
Parent terms: is a protein-containing complex; part of microtubule cytoskeleton
Child terms with annotated genes: kinesin complex (2); dynein complex (3)
